increased MAP kinase activity
Xenopus laevis, Xenbase phenotype annotations

Increased MAP kinase activity.

Identifier: XPO:0131697

Genes whose perturbation gives this phenotype (4):
- spry2.S (sprouty RTK signaling antagonist 2 S homeolog): morpholino injection PMID:32792568
- fgf4.L (fibroblast growth factor 4 (heparin secretory transforming protein 1, Kaposi sarcoma oncogene) L homeolog): mRNA injection PMID:25209246
- fgf4.S (fibroblast growth factor 4 (heparin secretory transforming protein 1, Kaposi sarcoma oncogene) S homeolog): mRNA injection PMID:25209246
- spry2.L (sprouty RTK signaling antagonist 2 L homeolog): mRNA injection PMID:32792568; morpholino injection PMID:32792568
